# BNC1 (basonuclin zinc finger protein 1)

Organism: Homo sapiens
Source: ChEA3 tissue library, circulatory
Content: genes co-expressed with the factor in samples of this tissue

Co-expressed genes (300):
OCRL, ARSJ, INSYN2B, HS6ST3, CDCP1, RP11-241F15.7, PDCD1LG2, TRAF3, RP11-241F15.1, CCIN, OR6M1, FOLR3, LRRC4B, BCL2L13, GABRA6, MARCHF4, ZNF185, IL36A, ANKRD20A9P, PCYT1A, SYT9, RP11-1281K21.1, ANO10, FIG4, FAM81B,
ADIPOR1, NRCAM, NCR3LG1, PLEKHB2, ITGB1, IL13RA2, WDR1, SLC38A7, NOMO2, ITGA5, SNX18P26, CAPN2, GAB4, SPRED3, MAP2K1, RP11-761N21.2, AADACP1, TTC29, CCNA1, NOMO1, LINC02693, GMNC, RP11-244H3.4, SRXN1, XXBAC-BPG248L24.12,
CTD-2331H12.8, RRAS2, EXD2, ZNF175, ATOSB, RAB11FIP5, ANKRD52, POLR3A, MAP7D2, ULBP2, SRPX2, TXNRD1, DKK3, RP11-453E17.3, GLRB, PDPK1, SMG8, ZDHHC5, SPATS2, SERPINE1, SLC6A15, TXNRD3, OR6M2P, BMAL2, GALNT6,
ULBP1, PLOD3, FRMD4A, SEMA4B, C10orf88, FRMD6, RP11-564P9.1, ESX1, BAK1, CDC42EP2, GTF2E2, SUSD1, CD276, VN1R110P, MARCHF3, ST3GAL1, EXT2, CORO1C, PRSS23, CTTN, AMTN, EMC1, BMP2, SERPINB8, ZNF804A,
DCBLD2, TPRG1L, TSBP1, ESM1, SMURF2, GBE1, EFNB1, RTN4, DCTN5, SLC25A43, C6orf58, KCNU1, CTD-2313D3.1, MAP4K4, PERP, ZDHHC9, UAP1, ATP6V1D, ATP2C1, HPSE, IPO13, GUCY2F, UBE3C, RP11-443P15.2, SSR3,
PSAP, DYRK3, LMAN2L, SNX18P12, SYT3, RGMB, SLC9B2, RMDN3, RP11-466G12.2, SLC35C1, SPATA18, EFL1, SRPX, UXS1, PPP2R5B, TENM3, GDI1, MAPKAP1, GNPTAB, PEA15, STXBP1, GBF1, WASHC5, MRGPRX2, MTF1,
SUCLG2, NDUFAF1, SH3BP5L, ADAM9, ENTPD7, QPCT, C19orf18, NCS1, KLC2, GALNT2, DDX10, UBE2H, CANT1, AFAP1, NT5E, RASGRF2, CTSB, VEPH1, GPAT4, PLOD1, ZNF287, GPR4, IKBKE, KIAA1549L, RHBDF1,
BP-2171C21.6, CXCL6, RP11-111K18.1, ABLIM3, OFD1P2Y, TRIM32, GLIPR1, TYW1, PLOD2, EDA2R, RAB3GAP1, APMAP, CPOX, UTP25, ARHGDIG, NCSTN, HEY2, VSTM5, FOXG1, SMCO2, ERGIC1, PIGG, MVP, PTPN9, RP11-5P18.10,
ECI2, LAMP1, ZDHHC7, VAC14, APBA2, GLB1, POFUT2, TM9SF1, OPTN, SOX30, ZNF229, FOSL1, SPMAP2L, RFPL4A, TNIP1, CNTNAP1, MEAK7, CEP170B, SACK1G, XPO6, WDR44, PTGFRN, BSDC1, IFNWP19, RAB32,
MGAT2, TUBB6, C22orf23, TIGAR, LOXL2, TRIM37, NRIP3, RP11-29H23.5, AL022397.1, ASB1, POGLUT2, TAF7L, ENTPD6, ADAM19, P4HB, RP11-73M18.2, GPR37, NAT2, ACHE, KIAA0753, SEMA3E, ATP13A3, RP11-959F10.6, KIAA0319L, C6orf89,
DESI1, TPM4, PLCB2, AGPAT3, MAN2B2, SERPIND1, FAM86DP, CALHM5, DNAJC1, SRD5A2, POU2F2, NRBP1, DNAJC5, NDST1, STX12, KIFBP, QDPR, MTRF1L, PITRM1, GCC1, SMTN, SLC22A4, RP11-763B22.7, RFPL4B, E2F7,
ERCC2, NECAP1, PTPRK, PPP1R18, UBE2Q2P11, ACO1, DUSP3, VPS39, SNPH, BCAR3, LRP10, NOL6, CD59, SPOCD1, C7orf25, TMEM35A, HPS3, CNTN3, TLN1, GOSR2, CDKN1A, ZNF319, CKAP4, TMEM9B, TMEM132A
